mRNA dihydrouridine synthase activity
Mus musculus, Gene Ontology annotations

Catalysis of the reaction: mRNA-uracil + NAD(P)+ = mRNA-dihydrouridine + NAD(P)H+ + H+.

Identifier: GO:0106414
Parent terms: is a RNA dihydrouridine synthase activity
Aspect: molecular function
Evidence codes: IEA electronic annotation; ISO sequence orthology; ISS sequence or structural similarity

Genes annotated directly (1):
- Dus3l (dihydrouridine synthase 3 like): enables, ISS; IEA; ISO
